Relations of Homo sapiens MEI4 in curated interaction databases, through Pathway Commons

MEI4 interacts with AFMID (IntAct/BioGRID) [PMID 32296183]; AIRIM (IntAct/BioGRID) [PMID 32296183]; BAG4 (IntAct/BioGRID) [PMID 32296183]; C19orf25 (IntAct/BioGRID) [PMID 32296183]; CABP5 (IntAct/BioGRID) [PMID 32296183]; CDKN2D (IntAct/BioGRID) [PMID 32296183]; CHAF1A (IntAct/BioGRID) [PMID 32296183]; CPNE2 (IntAct/BioGRID) [PMID 32296183]; CST9L (IntAct/BioGRID) [PMID 32296183]; CTTNBP2 (IntAct/BioGRID) [PMID 32296183]; DNTT (IntAct/BioGRID) [PMID 32296183]; EIF5A (IntAct/BioGRID) [PMID 32296183]; FKBP6 (IntAct/BioGRID) [PMID 32296183]; GRB2 (IntAct/BioGRID) [PMID 32296183]; HSD3B7 (IntAct/BioGRID) [PMID 32296183]; IQGAP1 (IntAct/BioGRID) [PMID 32296183]; LGALS14 (IntAct/BioGRID) [PMID 32296183]; MACO1 (IntAct/BioGRID) [PMID 32296183]; METTL21A (IntAct/BioGRID) [PMID 32296183]; MLX (IntAct/BioGRID) [PMID 32296183]; MTMR9 (IntAct/BioGRID) [PMID 32296183]; MYO5B (IntAct/BioGRID) [PMID 32296183]; NGB (IntAct/BioGRID) [PMID 32296183]; NME7 (IntAct/BioGRID) [PMID 32296183]; OSGIN1 (IntAct/BioGRID) [PMID 32296183].
MEI4 interacts with PAFAH1B3 (IntAct/BioGRID) [PMID 32296183]; PHYHIPL (IntAct/BioGRID) [PMID 32296183]; PLEKHA4 (IntAct/BioGRID) [PMID 32296183]; POLR1C (IntAct/BioGRID) [PMID 32296183]; R3HDM2 (IntAct/BioGRID) [PMID 32296183]; REC114 (IntAct) [PMID 31704776]; TRAPPC2L (IntAct/BioGRID) [PMID 32296183]; TRIM59 (IntAct/BioGRID) [PMID 32296183]; TSEN15 (IntAct/BioGRID) [PMID 32296183]; TSSK3 (IntAct/BioGRID) [PMID 32296183]; USHBP1 (IntAct/BioGRID) [PMID 32296183]; VPS26C (IntAct/BioGRID) [PMID 32296183].
MEI4 is in a complex with IHO1 (IntAct) [PMID 14681455, 27723721, 31704776]; REC114 (IntAct) [PMID 14681455, 27723721, 31704776].